# climbing fiber (GO:0044301)

Organism: Homo sapiens
Source: miEAA, GO Annotations indirect mature

microRNAs (42):
hsa-miR-637, hsa-miR-1293, hsa-miR-7155-5p, hsa-miR-6805-3p, hsa-miR-92b-3p, hsa-miR-6766-5p, hsa-miR-18a-3p, hsa-miR-3132, hsa-miR-8089, hsa-miR-363-5p, hsa-miR-3907, hsa-miR-4700-5p, hsa-miR-4257, hsa-miR-1229-5p, hsa-miR-3144-5p, hsa-miR-3191-3p, hsa-miR-330-5p, hsa-miR-6810-5p, hsa-miR-6756-5p, hsa-miR-32-5p, hsa-miR-6769b-5p, hsa-let-7b-5p, hsa-miR-6745, hsa-miR-6752-5p, hsa-miR-6732-5p,
hsa-miR-4651, hsa-miR-4483, hsa-miR-326, hsa-miR-6769a-5p, hsa-miR-338-3p, hsa-miR-3194-3p, hsa-miR-7110-5p, hsa-miR-8065, hsa-miR-6842-5p, hsa-miR-92a-3p, hsa-miR-608, hsa-miR-6847-5p, hsa-miR-5691, hsa-miR-6748-5p, hsa-miR-4652-5p, hsa-miR-4667-5p, hsa-miR-197-5p
